Organism: Homo sapiens
Source: miEAA, miRTarBase mature

microRNAs (2):
hsa-miR-186-5p hsa-miR-484

microRNA set: MZT2B
